# Lumbar platyspondyly

Organism: Homo sapiens
Source: Human Phenotype Ontology gene annotations

A flattened vertebral body shape with reduced distance between the vertebral endplates affecting the lumbar spine.

Genes with this phenotype in their diseases (1):
- PLCB3 (phospholipase C beta 3): spondylometaphyseal dysplasia with corneal dystrophy (OMIM:618961, 2/2)

Identifier: HP:0005787
Parent terms: is a Platyspondyly
